# Integrin alpha beta-propellor

Organism: Homo sapiens
Source: Harmonizome dataset InterPro Predicted Protein Domain Annotations
Set type: protein domain
Association: protein-protein domain associations by sequence similarity to domain signatures
Measurement: association by computational motif search

Genes (19):
- GPLD1 (glycosylphosphatidylinositol specific phospholipase D1)
- ITGA1 (integrin subunit alpha 1)
- ITGA10 (integrin subunit alpha 10)
- ITGA11 (integrin subunit alpha 11)
- ITGA2 (integrin subunit alpha 2)
- ITGA2B (integrin subunit alpha 2b)
- ITGA3 (integrin subunit alpha 3)
- ITGA4 (integrin subunit alpha 4)
- ITGA5 (integrin subunit alpha 5)
- ITGA6 (integrin subunit alpha 6)
- ITGA7 (integrin subunit alpha 7)
- ITGA8 (integrin subunit alpha 8)
- ITGA9 (integrin subunit alpha 9)
- ITGAD (integrin subunit alpha D)
- ITGAE (integrin subunit alpha E)
- ITGAL (integrin subunit alpha L)
- ITGAM (integrin subunit alpha M)
- ITGAV (integrin subunit alpha V)
- ITGAX (integrin subunit alpha X)

Link: https://www.ebi.ac.uk/interpro/entry/IPR013519
